# ATPase-coupled lipid transmembrane transporter activity

Organism: Canis lupus familiaris
Source: Gene Ontology annotations
Aspect: molecular function
Evidence codes: IEA electronic annotation

Enables the transfer of a solute or solutes from one side of a membrane to the other according to the reaction: ATP + H2O + lipid(in) = ADP + phosphate + lipid(out).

Genes annotated directly (1):
- ABCC1 (ATP binding cassette subfamily C member 1): enables, IEA

Further genes annotated to more specific terms (5):
- ABCB11 (ATP binding cassette subfamily B member 11)
- ABCC11 (ATP binding cassette subfamily C member 11)
- ABCD1 (ATP binding cassette subfamily D member 1)
- ABCG1 (ATP binding cassette subfamily G member 1)
- ABCG4 (ATP binding cassette subfamily G member 4)

Identifier: GO:0034040
Synonyms: ATP-dependent lipid transmembrane transporter activity
Parent terms: is a ATPase-coupled transmembrane transporter activity; is a lipid transmembrane transporter activity
Child terms with annotated genes: ABC-type bile acid transporter activity (2); ABC-type fatty-acyl-CoA transporter activity (1); ABC-type sterol transporter activity (2)
